Organism: Homo sapiens
Source: ChEA3 tissue library, breast
Content: genes co-expressed with the factor in samples of this tissue

Co-expressed genes (300):
CD34, CLEC14A, MFAP4, RAMP2, PODN, ZFP36, CDH5, GIMAP8, DIPK2B, GIMAP6, CCL14, HSPA12B, LDB2, FOS, TEK, PTPRB, ROBO4, PECAM1, AQP1, LIMS2, ARHGEF15, SERPING1, MEOX1, ADGRL4, PLVAP,
VAMP2, DPT, SERPINF1, SLIT3, ANGPTL2, EBF1, SH2D3C, ECM2, CD300LG, ADCY4, HIC1, CD93, KCTD12, LMOD1, SPRY1, SOCS3, JAM2, RASIP1, SPARCL1, ECSCR, KANK3, CFD, ZCCHC24, RGCC, TCN2,
KLF4, EMCN, GJA4, ENG, FILIP1L, LHFPL6, ADRA2A, JUN, VWF, ADGRA2, ACVRL1, SEMA3G, CLEC3B, BTNL9, SOX18, TMEM204, RHOJ, S1PR1, ITIH5, PLAC9, SCN4B, APOLD1, OLFML1, GSN, CBX7,
CXCL12, EGR1, TIE1, ADAM33, GDF10, PCDH12, DUSP1, FCGRT, PDE2A, CD36, GPIHBP1, TNFSF12, HSPB6, AC255361.1, APOL3, DLL4, PLPP1, DOC2B, CLDN5, IRAG1, CYGB, NOTCH4, MEOX2, TNS2, KDR,
SCARF1, DCN, CYYR1, EBF2, DCHS1, TCF4, CPXM2, MYADM, EGFL7, ARHGAP31, TNS1, HSPB2-C11orf52, FLT1, RAI2, SCARA5, LTBP4, FMO2, RUNX1T1, ANKRD29, JCAD, THBS4, RNASE4, PALMD, CCDC69, TGFBR3,
PALM, ARHGEF40, GIMAP5, ISLR, FOSB, SNRK, TNN, SSPN, FXYD1, ZNF423, ITGA1, C1QTNF1, CSF1R, SYNPO, C1R, FES, CSRNP1, RP5-1052I5.2, FBLN5, SHE, EPAS1, C11orf96, ADAMTS5, COL15A1, DAAM2,
VEGFD, IGF1, NPR1, DEPP1, AOC3, GNAI2, PDGFRB, SVEP1, PI16, KANK2, IGSF10, ALDH2, GIMAP1-GIMAP5, STING1, KLF9, BTG2, ANK2, A2M, TAMALIN, SMOC2, CCDC80, SORBS1, FOLR2, EZH1, PRELP,
ACKR1, MYH11, PDGFRL, NR4A1, RBP7, PNMA8B, TNXB, MGLL, ISM1, OGN, MT-ND1, RNASE1, NOS3, SCN4A, TMEM37, PLSCR4, PLPP3, ITGA7, GALNT16, GPX3, C1QTNF5, SORBS3, CCDC3, EGR2, CD302,
LILRB5, STAB1, PEAR1, PLEKHO2, C1S, NOSTRIN, LPAR6, HSPG2, PLN, FXYD6, LPL, GARRE1, TPPP3, MTMR9LP, PDGFD, RAPGEF3, ACTA2, ITPKB, GYPC, LYVE1, AL513122.2, RFTN1, GNG2, TIMP3, MMP23A,
RGL1, CNRIP1, LRRC32, NHSL2, RASA4, PDZRN3, IGF2, IGFBP7, MRGPRF, STAT5A, RHOB, FBLN2, HOXD9, OAF, EFEMP2, FAM162B, ZEB1, AQP7, HLA-DMA, PTGIS, CD248, IGHA2, TBX15, JUNB, CYB5R3,
PTGDS, FBXL7, MYL9, MOCS1, EGFLAM, ACACB, GAS7, CIDEC, TCF15, COL6A6, TGFB1I1, HLA-E, SKI, VEGFB, RASL12, RCAN2, FOXN3, LSP1, ENPP2, TXNIP, CHL1, LBH, HLX, AQP7P1, PNPLA2,
PMP22, PTH1R, SELENOP, IL3RA, RERGL, SSC5D, LMCD1, ANGPTL1, CD74, RBMS3, MCAM, PCOLCE, RERE, MEF2D, TRIOBP, FAM13C, CRHBP, SYNPO2, ABCA10, MXRA8, SASH1, PER2, PDK4, PPP1R12B, PKDCC

Transcription factor: KLF2 (KLF transcription factor 2)
